Organism: Mus musculus
Source: miEAA, miRTarBase mature

microRNAs (2):
mmu-miR-758-3p, mmu-miR-3100-3p

microRNA set: Tpx2
